CDX4 (caudal type homeobox 4)
Homo sapiens, ChEA3, Enrichr query co-occurrence library

Content: the 300 genes that most often appear with the factor in gene lists submitted for enrichment analysis

Co-occurring genes (298):
TINAGL1, BHLHE40, ZIC3, CDX2, AURKB, NPPC, SOX3, SLC6A2, PTP4A3, POU5F1, GBX2, PAX6, CDX1, FOXB1, FOXD3, CRIPTO, CXCL10, CHEK2, CYP26A1, ELAVL2, DHX15, ALPL, CITED1, CACNA1A, DDR2,
OTX2, HOXC8, SOX2, NANOG, TBXT, EVX1, SALL3, AKR1B1, C1QTNF1, SALL4, LEF1, TBX3, CLDN6, GATA3, GPR50, IRS4, EGR2, CLDN4, ABCB1, EGR1, KLF4, HOXB1, FOS, HESX1, ESRP1,
CRABP1, CPNE1, MAFB, FZR1, SLC7A3, PLPPR3, S100G, SOX1, MYF5, TWIST1, FOXC2, FGF8, ZIC2, LPAR1, KCNE5, NR6A1, PITX2, TAC1, EFNA2, HOXD9, KDR, SFRP2, PHOX2B, FZD9, HOXA1,
ONECUT1, CPA4, MOCOS, DMTF1, ANK1, ADGRG2, FST, GRID2, CELSR1, HOOK2, MSX2, MYCN, SP8, VRTN, LRIG1, HOXA5, HOXA2, SALL1, MMP25, CDC50B, LHX5, CCN2, EFNB1, NRK, GATA4,
PRDM14, POU3F4, HNF1B, BMP4, MME, PTGS2, HOXD10, HES3, HOXB3, WNT3, OSER1, SOX11, ALX4, KHSRP, PAX3, INSM1, FZD10, GABRA5, MMP2, GPC4, NR0B1, CLDN7, LGALSL, NCOA3, LIN28A,
PDGFRA, CADPS2, PAX9, SNAI1, PPARG, WNT5A, GATA6, PAX2, SOX17, LMX1B, FOXA2, ADH7, GPM6B, PMEL, DLX3, FOXC1, RUNX1, TFAP2B, HOXD1, TNC, LHFPL3, GABRA3, XK, OLIG3, ANKRD1,
WFDC2, PROM1, FOXG1, NR5A2, INHBB, HOXD11, DLEC1, ZFP42, CDH19, NPAS1, HAS2, POLR2D, PKN1, FGFR1, ALDH1A2, HTR2C, RAI2, HOXB9, TMPRSS2, DKK1, CHST8, HLX, UBA2, HOXB5, BARX1,
IRF4, HAPLN1, HOXC4, PKHD1, HAO2, NEUROG2, DPP6, NPTX2, ACTA1, SOAT2, DPPA4, EFNA5, DES, MRTFA, MELTF, PAX7, CCND1, DCAF12L1, HOXB6, MYC, CHD6, HOXD8, CXXC1, MSI1, HOXA4,
HOXA10, ZBTB16, LGALS12, MYB, NODAL, HAND1, SIX6, NEUROG1, DPPA2, HTR7, LAMC2, IRF6, NPR1, FBF1, NR2F2, SLC7A8, RGS18, HOXD4, DMKN, DLGAP2, HOXB8, PGF, EDN1, ZIC5, CCN4,
THBS2, CYP1B1, FOXA3, ADM, GSC, COL2A1, HOXC9, SEMA6A, ACTA2, CXCR4, BMP2, LRAT, VSIG2, HAS3, TMEM47, FOXO4, F2RL1, HOXC6, TFAP2C, FOXF1, LRCH4, CDH11, HAND2, GPC3, DUSP9,
HOXB7, PITX1, LGALS3, PCDH8, SFRP1, TRPM2, HOXB4, HOXB2, CCR7, VGLL3, GDF15, HOXD3, NR5A1, CDKN2A, TLL1, FGF16, HOXA7, SLC7A11, GABRB3, ASIC2, SOX6, TSC22D3, ARHGAP36, GRPR, MEOX1,
KRT18, ALDH1A3, ATP2B4, PRRX2, B3GALT1, MMP9, RBM47, HS6ST2, CAPN6, CHIC1, ARHGEF7, TCF21, CNMD, CDH6, ADIPOQ, GNMT, PDPK1, ATF3, NR4A2, ID1, MSX1, TRPC6, FGF13
